Organism: Caenorhabditis elegans
Source: WormBase anatomy annotations

Genes expressed here (2):
- glna-1 (glutaminase): WBPaper00005281
- ref-1 (Regulator of fusion ref-1): WBPaper00031696

Structure: mc3V
Pharyngeal marginal cell
Identifier: WBbt:0004293
Parent terms: is a mc3 precursor
